Organism: Drosophila melanogaster
Source: Gene Ontology annotations
Aspect: molecular function
Evidence codes: IDA direct assay

Genes annotated directly (4):
- Dp1 (Dodeca-satellite-binding protein 1): enables, IDA PMID:10805729
- Top2 (Topoisomerase 2): enables, IDA PMID:16675949
- Su(var)205 (Suppressor of variegation 205): enables, IDA PMID:16675949
- D1 (D1 chromosomal protein): enables, IDA PMID:16675949

GO term: satellite DNA binding
Binding to satellite DNA, the many tandem repeats (identical or related) of a short basic repeating unit; many have a base composition or other property different from the genome average that allows them to be separated from the bulk (main band) genomic DNA.
Identifier: GO:0003696
Parent terms: is a sequence-specific double-stranded DNA binding
